PMC10240838-MCS006257May.pdf-3-CAMTA1 CAMTA1
Homo sapiens, Enrichr library Rummagene transcription factors

Study: PMC10240838
Set type: gene sets mined from supplementary tables of open-access papers
Resource: https://rummagene.com/

Genes (21):
- AFF1 (ALF transcription elongation factor 1)
- ARHGEF10L (Rho guanine nucleotide exchange factor 10 like)
- COL2A1 (collagen type II alpha 1 chain)
- CREB3L1 (cAMP responsive element binding protein 3 like 1)
- DDX6 (DEAD-box helicase 6)
- EPAS1 (endothelial PAS domain protein 1)
- ERBB4 (erb-b2 receptor tyrosine kinase 4)
- ETNK1 (ethanolamine kinase 1)
- FLT4 (fms related receptor tyrosine kinase 4)
- IDH2 (isocitrate dehydrogenase (NADP(+)) 2)
- IKZF1 (IKAROS family zinc finger 1)
- KDR (kinase insert domain receptor)
- KRAS (KRas proto-oncogene, GTPase)
- LATS1 (large tumor suppressor kinase 1)
- PABPC1 (poly(A) binding protein cytoplasmic 1)
- PABPC3 (poly(A) binding protein cytoplasmic 3)
- POLQ (DNA polymerase theta)
- SETD2 (SET domain containing 2, histone lysine methyltransferase)
- SLC45A3 (solute carrier family 45 member 3)
- SND1 (staphylococcal nuclease and tudor domain containing 1)
- TRRAP (transformation/transcription domain associated protein)
